# Endothelial cells, Lymph node

Organism: Mus musculus
Source: singleCellBase
Tissue: Lymph node

Markers, PMID 32426372 (1):
- Stab2 (stabilin 2)

Markers, PMID 32426372 (21):
- Pdgfa (platelet derived growth factor, alpha)
- Gdf10 (growth differentiation factor 10)
- Nudt4 (nudix hydrolase 4)
- Klf4 (Kruppel-like transcription factor 4 (gut))
- Cd93 (CD93 antigen)
- Gja4 (gap junction protein, alpha 4)
- Cdh13 (cadherin 13)
- Stab2 (stabilin 2)
- Cldn5 (claudin 5)
- Jag1 (jagged 1)
- Ackr4 (atypical chemokine receptor 4)
- Cav1 (caveolin 1, caveolae protein)
- Mmrn2 (multimerin 2)
- Cd9 (CD9 antigen)
- Nts (neurotensin)
- Pdgfb (platelet derived growth factor subunit B)
- Fabp4 (fatty acid binding protein 4, adipocyte)
- Mmrn1 (multimerin 1)
- Fn1 (fibronectin 1)
- Bmp4 (bone morphogenetic protein 4)
- Edn1 (endothelin 1)

Markers, PMID 32426372 (25):
Cd74, Relb, Mmp9, Smad1, Smad4, Ltb, H2-Ab1, Madcam1, C2, Clu, Csf1, Il33, Lyve1, Pf4, Glycam1, Bmp2, Icam1, Pd-l1, Cd274, Cxcl16, Ccl20, Cxcl1, Ifngr2, Vcam1, Msr1

Markers, PMID 32426372 (15):
- C2 (complement C2)
- Cd274 (CD274 antigen)
- Clec1b (C-type lectin domain family 1, member b)
- Clec4g (C-type lectin domain family 4, member g)
- Csf1 (colony stimulating factor 1 (macrophage))
- Csf2rb (colony stimulating factor 2 receptor, beta, low-affinity (granulocyte-macrophage))
- F8 (coagulation factor VIII)
- Il2rg (interleukin 2 receptor, gamma chain)
- Il33 (interleukin 33)
- Kdr (kinase insert domain protein receptor)
- Ltbp2 (latent transforming growth factor beta binding protein 2)
- Lyve1 (lymphatic vessel endothelial hyaluronan receptor 1)
- Marco (macrophage receptor with collagenous structure)
- Tnc (tenascin C)
- Tspan7 (tetraspanin 7)

Markers, PMID 32426372 (1):
- Prox1 (prospero homeobox 1)

Markers, PMID 32426372 (14):
- Mrc1 (mannose receptor, C type 1)
- Flt4 (FMS-like tyrosine kinase 4)
- Ccl21a (C-C motif chemokine ligand 21 (serine))
- Npr2 (natriuretic peptide receptor 2)
- Reln (reelin)
- Mgll (monoglyceride lipase)
- Angpt2 (angiopoietin 2)
- Tgfbi (transforming growth factor, beta induced)
- Kdr (kinase insert domain protein receptor)
- Ptx3 (pentraxin related gene)
- Lyve1 (lymphatic vessel endothelial hyaluronan receptor 1)
- Stab2 (stabilin 2)
- Itih5 (inter-alpha-trypsin inhibitor, heavy chain 5)
- Npr1 (natriuretic peptide receptor 1)

Markers, PMID 32426372 (1):
Ptn

Markers, PMID 32732867 (3):
Ccl21a Chst4 Glycam1

Subtypes: Sinusoidal endothelial; Lymphatic endothelial cells (LECs); High endothelial cells (HEC)
Papers: A Single-Cell Transcriptional Roadmap of the Mouse and Human Lymph Node Lymphatic Vasculature | A molecular map of murine lymph node blood vascular endothelium at single cell resolution
